Phenotype: cardiocyte differentiation
Species: Danio rerio
Database: ZFIN single-gene phenotypes, by affected structure or process
Description: The process in which a relatively unspecialized cell acquires the specialized structural and/or functional features of a cell that will form part of the cardiac organ of an individual.
Identifier: GO:0035051
Synonyms: cardiac cell differentiation; heart cell differentiation
Parent terms: is a cell differentiation; part of heart development
Child terms with annotated genes: cardiac endothelial cell differentiation (1); cardioblast differentiation (1); cardiac cell development (6); cardiac muscle cell differentiation (18); cardiac cell fate commitment (3); cardiac neural crest cell differentiation involved in heart development (2)
Aspect: biological process

Genes whose perturbation gives this phenotype (1):
- cemip2 (cell migration inducing hyaluronidase 2): (process quality) cemip2<sk38/sk38> ZDB-PUB-110914-2

Further genes annotated to more specific terms (22):
- mef2cb (myocyte enhancer factor 2cb)
- ctr9 (CTR9 component of Paf1/RNA polymerase II complex)
- rtf1 (RTF1 homolog, Paf1/RNA polymerase II complex component)
- scn12aa (sodium channel, voltage gated, type XII, alpha a)
- isl1a (ISL LIM homeobox 1a)
- nr2f1a (nuclear receptor subfamily 2, group F, member 1a)
- scn5lab (sodium channel, voltage gated, type V-like, alpha b)
- nkx2.7 (NK2 transcription factor related 7)
- smyd1b (SET and MYND domain containing 1b)
- hand2 (heart and neural crest derivatives expressed 2)
- cmlc1 (cardiac myosin light chain-1)
- ttn.2 (titin, tandem duplicate 2)
- mef2ca (myocyte enhancer factor 2ca)
- glrx2 (glutaredoxin 2)
- has2 (hyaluronan synthase 2)
- tmem88a (transmembrane protein 88 a)
- gjd6 (gap junction protein delta 6)
- ndrg4 (NDRG family member 4)
- tnnc1a (troponin C type 1a (slow))
- gata6 (GATA binding protein 6)
- lbx2 (ladybird homeobox 2)
- flncb (filamin C, gamma b (actin binding protein 280))
